# Craniocerebral Trauma

Organism: Homo sapiens
Source: Rat Genome Database disease ontology annotations
Further genes annotated only to more specific terms: 374
Evidence codes: EXP inferred from experiment; IEP expression pattern; ISO sequence orthology

Traumatic injuries involving the cranium and intracranial structures (i.e., BRAIN; CRANIAL NERVES; MENINGES; and other structures). Injuries may be classified by whether or not the skull is penetrated (i.e., penetrating vs. nonpenetrating) or whether there is an associated hemorrhage.

Genes annotated directly (4):
- POSTN (periostin): ISO PMID:17878602
- SERPINC1 (serpin family C member 1): EXP from CTD PMID:8810955
- IL1A (interleukin 1 alpha): IEP PMID:7830934
- ADNP (activity dependent neuroprotector homeobox): ISO PMID:11123362

Identifier: DOID:9007621
Synonyms: Craniocerebral Injuries; Craniocerebral Injury; Craniocerebral Traumas; Crushing Skull Injuries; Crushing Skull Injury; Forehead Trauma
Parent terms: is a Nervous System Trauma
Child terms with annotated genes: Cranial Nerve Injuries (82); Brain Injuries (301); Penetrating Head Injuries (5); Facial Injuries (14); Skull Fractures (5); Post-Head Injury Coma (1); Closed Head Injuries (13); Traumatic Intracranial Hemorrhage (11)
